Organism: Homo sapiens
Source: Gene Ontology annotations
Aspect: biological process
Evidence codes: IMP mutant phenotype

Genes annotated directly (1):
- SAPCD2 (suppressor APC domain containing 2): involved in, IMP PMID:26766442

GO term: negative regulation of protein localization to cell cortex
Any process that stops, prevents or reduces the frequency, rate or extent of protein localization to cell cortex.
Identifier: GO:1904777
Synonyms: down regulation of protein localisation to cell cortex; down regulation of protein localization to cell cortex; down-regulation of protein localisation to cell cortex; down-regulation of protein localization to cell cortex; downregulation of protein localisation to cell cortex; downregulation of protein localization to cell cortex
Parent terms: is a negative regulation of protein localization to cell periphery; is a regulation of protein localization to cell cortex
Regulates: negatively regulates protein localization to cell cortex
